# macular degeneration

Organism: Homo sapiens
Source: Harmonizome dataset GAD Gene-Disease Associations
Set type: disease
Association: gene-disease associations curated from genetic association studies
Measurement: genetic association by data aggregation from genome-wide association and other genetic association studies

A retinal degeneration characterized by gradual deterioration of light-sensing cells in the tissues at the back of the eye; symptoms include vision loss. (Human Disease Ontology, DOID_4448)

Genes (216):
ABCA1, ABCA4, ACE, ADAMTS17, ADCYAP1R1, ADD3, AGL, AGPAT1, AHR, AIF1, AIP, AMD1, ANKRD45, ANTXR1, APBB1IP, APOE, APOF, APP, ARL15, ARMS2, ASPM, ATP6V0A4, B3GLCT, BTBD16, BTBD2,
C1QTNF1, C1QTNF5, C2, C3, C3AR1, C4BPA, C4BPB, C5, C5AR1, C6, C7, C8A, C8B, C9, CAP2, CAPN7, CAT, CC2D1A, CCL2, CCR2, CD36, CD46, CD55, CD59, CETP,
CFB, CFH, CFHR1, CFHR2, CFHR3, CFHR4, CFHR5, CFI, CHCT1, CLU, CNKSR2, COL8A1, CR1, CR2, CRB1, CRP, CSMD1, CST3, CTRB1, CTRB2, CX3CR1, CXCL8, CYP1A1, CYP1A2, CYP2D6,
CYP2E1, CYP46A1, DARS2, DAZAP1, DCC, DIS3L, DOK5, DXO, EFEMP1, EGFL8, EHMT1, EHMT2, ELN, ELOVL4, EPB41L4A, EPHX1, ERCC2, ESR1, F13B, FADS1, FAM177B, FBLN5, FBXO15, FGA, FGB,
FGG, FRAT2, GART, GJA8, GPR152, GPX1, GSTM1, GSTP1, GSTT1, HLA-A, HLA-B, HLA-DQB1, HLA-DRB1, HMCN1, HTRA1, IL10, IL1B, IL6, INHBC, ITGAM, ITGB2, KCNT2, KDR, KIF21B, KLF12,
KLHL20, LIPC, LPL, LY6G5C, LY6G6F, MAP2, MAP2K1, MAP3K19, MASP1, MASP2, METTL16, MMP3, MMP9, MSH5, MSN, MT-ND2, MT-ND4, MT-ND5, MT-ND6, MTA1, MYO16, NAA30, NAPEPLD, NAT2, NCAM2,
NELFE, NFIB, NOS2, NOTCH4, OBSCN, OSBP2, PADI1, PAK5, PARP1, PFKFB2, PLA2G12A, PLEKHA1, PLEKHB1, PON1, PRKAG3, PRPH2, PSEN1, PSEN2, PTGES3, REST, RFX5, RIMS3, RMDN2, RNF112, RNF125,
RNF5, ROBO1, RREB1, SAPCD1, SCARB1, SCGB1D1, SCGB2A2, SCN4A, SERPINA3, SERPINF1, SERPING1, SET, SKIC2, SLC14A2, SLC24A5, SLC35A3, SLC9C2, SNAPC5, SNHG32, SNTG1, SOD2, STAT2, SYN3, TIMM21, TIMP3,
TLR3, TLR4, TLR7, TNFRSF10A, TNMD, TNXB, TOMM34, TRMT13, VAV2, VEGFA, VTN, WHR1, XRCC1, YOD1, YY1AP1, ZBTB41
